iron-sulfur cluster assembly complex (GO:1990229)
Homo sapiens, miEAA, GO Annotations indirect mature

microRNAs (257):
hsa-let-7a-5p, hsa-let-7b-5p, hsa-let-7c-5p, hsa-let-7d-5p, hsa-let-7e-5p, hsa-let-7f-5p, hsa-let-7g-5p, hsa-let-7i-5p, hsa-miR-100-5p, hsa-miR-101-3p, hsa-miR-103b, hsa-miR-1193, hsa-miR-122-5p, hsa-miR-1224-3p, hsa-miR-1226-3p, hsa-miR-1237-5p, hsa-miR-124-3p, hsa-miR-1247-3p, hsa-miR-1252-3p, hsa-miR-125a-3p, hsa-miR-1262, hsa-miR-127-3p, hsa-miR-1270, hsa-miR-1284, hsa-miR-1285-5p,
hsa-miR-129-5p, hsa-miR-1304-3p, hsa-miR-1307-3p, hsa-miR-134-5p, hsa-miR-140-5p, hsa-miR-142-3p, hsa-miR-143-5p, hsa-miR-145-5p, hsa-miR-1468-3p, hsa-miR-147b-3p, hsa-miR-148a-3p, hsa-miR-148b-3p, hsa-miR-151a-5p, hsa-miR-151b, hsa-miR-152-3p, hsa-miR-15b-3p, hsa-miR-1827, hsa-miR-185-5p, hsa-miR-18a-5p, hsa-miR-18b-5p, hsa-miR-1908-5p, hsa-miR-1910-3p, hsa-miR-1914-5p, hsa-miR-193b-5p, hsa-miR-194-3p,
hsa-miR-199a-3p, hsa-miR-199b-3p, hsa-miR-202-3p, hsa-miR-203a-3p, hsa-miR-203b-3p, hsa-miR-2054, hsa-miR-21-5p, hsa-miR-210-3p, hsa-miR-2114-3p, hsa-miR-212-5p, hsa-miR-215-3p, hsa-miR-222-3p, hsa-miR-222-5p, hsa-miR-24-3p, hsa-miR-2467-3p, hsa-miR-2681-3p, hsa-miR-2681-5p, hsa-miR-26b-5p, hsa-miR-299-3p, hsa-miR-29a-3p, hsa-miR-29b-3p, hsa-miR-29c-3p, hsa-miR-3065-3p, hsa-miR-30a-3p, hsa-miR-30a-5p,
hsa-miR-30d-3p, hsa-miR-30e-3p, hsa-miR-3118, hsa-miR-3125, hsa-miR-3129-5p, hsa-miR-3135b, hsa-miR-3160-3p, hsa-miR-3165, hsa-miR-3174, hsa-miR-3180, hsa-miR-3180-3p, hsa-miR-3190-5p, hsa-miR-3196, hsa-miR-323b-5p, hsa-miR-342-5p, hsa-miR-3606-5p, hsa-miR-3612, hsa-miR-3652, hsa-miR-3662, hsa-miR-3663-5p, hsa-miR-3664-5p, hsa-miR-3665, hsa-miR-3672, hsa-miR-3688-3p, hsa-miR-3689d,
hsa-miR-369-3p, hsa-miR-370-5p, hsa-miR-374a-5p, hsa-miR-374b-5p, hsa-miR-377-3p, hsa-miR-377-5p, hsa-miR-378a-5p, hsa-miR-3916, hsa-miR-3926, hsa-miR-3934-5p, hsa-miR-410-5p, hsa-miR-411-5p, hsa-miR-4257, hsa-miR-4267, hsa-miR-4276, hsa-miR-4284, hsa-miR-4286, hsa-miR-4306, hsa-miR-4430, hsa-miR-4458, hsa-miR-4466, hsa-miR-4487, hsa-miR-4488, hsa-miR-4500, hsa-miR-4517,
hsa-miR-4521, hsa-miR-4524a-3p, hsa-miR-4536-5p, hsa-miR-4539, hsa-miR-455-3p, hsa-miR-4635, hsa-miR-4638-5p, hsa-miR-4639-3p, hsa-miR-4644, hsa-miR-4645-5p, hsa-miR-4651, hsa-miR-4664-5p, hsa-miR-4673, hsa-miR-4680-5p, hsa-miR-4697-5p, hsa-miR-4701-3p, hsa-miR-4726-3p, hsa-miR-4728-3p, hsa-miR-4735-3p, hsa-miR-4736, hsa-miR-4738-3p, hsa-miR-4740-3p, hsa-miR-4757-5p, hsa-miR-4772-3p, hsa-miR-4787-5p,
hsa-miR-4793-3p, hsa-miR-4796-5p, hsa-miR-494-5p, hsa-miR-5002-3p, hsa-miR-5007-5p, hsa-miR-500b-3p, hsa-miR-504-3p, hsa-miR-506-3p, hsa-miR-508-5p, hsa-miR-5093, hsa-miR-5186, hsa-miR-5192, hsa-miR-519d-5p, hsa-miR-522-3p, hsa-miR-542-3p, hsa-miR-545-5p, hsa-miR-548c-3p, hsa-miR-548p, hsa-miR-548s, hsa-miR-556-5p, hsa-miR-558, hsa-miR-5583-3p, hsa-miR-559, hsa-miR-5692b, hsa-miR-5692c,
hsa-miR-5693, hsa-miR-5698, hsa-miR-582-3p, hsa-miR-582-5p, hsa-miR-589-5p, hsa-miR-601, hsa-miR-6073, hsa-miR-608, hsa-miR-6082, hsa-miR-6086, hsa-miR-6131, hsa-miR-6134, hsa-miR-615-3p, hsa-miR-619-5p, hsa-miR-620, hsa-miR-624-3p, hsa-miR-640, hsa-miR-6499-3p, hsa-miR-650, hsa-miR-6504-3p, hsa-miR-6506-5p, hsa-miR-6511a-5p, hsa-miR-6512-3p, hsa-miR-6515-3p, hsa-miR-6516-5p,
hsa-miR-658, hsa-miR-661, hsa-miR-663a, hsa-miR-665, hsa-miR-6720-5p, hsa-miR-6736-5p, hsa-miR-6737-5p, hsa-miR-6741-3p, hsa-miR-6742-3p, hsa-miR-6742-5p, hsa-miR-6744-3p, hsa-miR-6747-5p, hsa-miR-675-5p, hsa-miR-6771-3p, hsa-miR-6776-5p, hsa-miR-6778-3p, hsa-miR-6787-5p, hsa-miR-6790-3p, hsa-miR-6794-3p, hsa-miR-6807-5p, hsa-miR-6808-5p, hsa-miR-6812-5p, hsa-miR-6813-3p, hsa-miR-6815-3p, hsa-miR-6816-5p,
hsa-miR-6819-5p, hsa-miR-6821-3p, hsa-miR-6823-3p, hsa-miR-6840-3p, hsa-miR-6849-3p, hsa-miR-6851-5p, hsa-miR-6859-5p, hsa-miR-6864-3p, hsa-miR-6866-5p, hsa-miR-6878-3p, hsa-miR-6880-5p, hsa-miR-6890-3p, hsa-miR-6893-5p, hsa-miR-7152-3p, hsa-miR-7153-3p, hsa-miR-7158-3p, hsa-miR-764, hsa-miR-766-3p, hsa-miR-7703, hsa-miR-7705, hsa-miR-7847-3p, hsa-miR-7977, hsa-miR-8055, hsa-miR-8056, hsa-miR-8066,
hsa-miR-8076, hsa-miR-921, hsa-miR-935, hsa-miR-936, hsa-miR-940, hsa-miR-944, hsa-miR-98-5p
